Organism: Homo sapiens
Source: Enrichr library BioPlex 2017
Set type: proteins that physically interact with the named protein or belong to its complex
Resource: http://bioplex.hms.harvard.edu/

Genes (31):
- CCDC83 (coiled-coil domain containing 83)
- CDC16 (cell division cycle 16)
- CDH5 (cadherin 5)
- CNKSR1 (connector enhancer of kinase suppressor of Ras 1)
- COPS7B (COP9 signalosome subunit 7B)
- CRTAC1 (cartilage acidic protein 1)
- DKK3 (dickkopf Wnt signaling pathway inhibitor 3)
- DTNBP1 (dystrobrevin binding protein 1)
- EID1 (EP300 interacting inhibitor of differentiation 1)
- FEZ1 (fasciculation and elongation protein zeta 1)
- FOXJ1 (forkhead box J1)
- IARS2 (isoleucyl-tRNA synthetase 2, mitochondrial)
- INTS4P2 (integrator complex subunit 4 pseudogene 2)
- INTU (inturned planar cell polarity protein)
- LZTS2 (leucine zipper tumor suppressor 2)
- MAP3K6 (mitogen-activated protein kinase kinase kinase 6)
- MOAP1 (modulator of apoptosis 1)
- MXD3 (MAX dimerization protein 3)
- MYL2 (myosin light chain 2)
- NCAPH2 (non-SMC condensin II complex subunit H2)
- NEUROG3 (neurogenin 3)
- OS9 (OS9 endoplasmic reticulum lectin)
- PEX19 (peroxisomal biogenesis factor 19)
- PPP6R2 (protein phosphatase 6 regulatory subunit 2)
- SKAP1 (src kinase associated phosphoprotein 1)
- SPC24 (SPC24 component of NDC80 kinetochore complex)
- TEX13A (testis expressed 13A)
- TP53INP1 (tumor protein p53 inducible nuclear protein 1)
- TRAFD1 (TRAF-type zinc finger domain containing 1)
- TUBGCP5 (tubulin gamma complex component 5)
- ZNF333 (zinc finger protein 333)

Set: ASPM
